# protein insertion into ER membrane by stop-transfer membrane-anchor sequence

Organism: Arabidopsis thaliana
Source: Gene Ontology annotations
Aspect: biological process
Evidence codes: IBA biological aspect of ancestor

A process of protein insertion into the endoplasmic reticulum (ER) membrane in which stop-transfer membrane-anchor sequences become an ER membrane spanning helix.

Genes annotated directly (2):
- emb2731 (Uncharacterized protein family (UPF0172)): involved in, IBA
- AT5G11560 (catalytics): involved in, IBA

Identifier: GO:0045050
Synonyms: protein insertion into endoplasmic reticulum membrane by stop-transfer membrane-anchor sequence; protein insertion into ER membrane, stop-transfer membrane-anchor sequence mediated; protein-endoplasmic reticulum insertion by stop-transfer membrane-anchor sequence; protein-ER insertion by stop-transfer membrane-anchor sequence; stop-transfer membrane-anchor sequence mediated protein insertion into ER membrane
Parent terms: is a protein insertion into ER membrane
